# TG(16:1(9Z)/20:3n6/16:1(9Z))

Organism: Homo sapiens
Source: Harmonizome dataset HMDB Metabolites of Enzymes
Set type: metabolite
Association: protein-metabolite associations by manual literature curation
Measurement: association by literature curation

Genes (34):
APOA1, APOA4, APOA5, APOB, APOC3, APOE, CD36, CEL, CES1, CETP, CPT1A, CPT1B, CPT2, DGAT1, DGAT2, LIPA, LIPC, LIPE, LIPF, LIPG, LPL, MGLL, MOGAT1, MOGAT2, MOGAT3,
MTTP, P4HB, PLB1, PNLIP, PNLIPRP1, PNLIPRP2, PNPLA3, PNPLA4, SLC27A1

Link: http://www.hmdb.ca/metabolites/HMDB48809
